DGKE
Homo sapiens, miEAA, NPInter mature

microRNAs (22):
- hsa-miR-30b-3p
- hsa-miR-410-3p
- hsa-miR-520g-3p
- hsa-miR-520a-3p
- hsa-miR-30c-1-3p
- hsa-miR-3120-3p
- hsa-miR-525-3p
- hsa-miR-143-3p
- hsa-miR-30d-3p
- hsa-miR-764
- hsa-miR-4273
- hsa-miR-452-3p
- hsa-miR-545-3p
- hsa-miR-542-3p
- hsa-miR-3171
- hsa-miR-135b-3p
- hsa-miR-940
- hsa-miR-539-5p
- hsa-miR-615-3p
- hsa-miR-1909-3p
- hsa-miR-150-3p
- hsa-miR-520h
